Disease: Coumarin Resistance
Species: Homo sapiens
Database: DisGeNET, all sources
UMLS: C0750384
Class: Disease or Syndrome

Score 0.3 or more (4):
- VKORC1 (vitamin K epoxide reductase complex subunit 1)
- CYP2C9 (cytochrome P450 family 2 subfamily C member 9)
- CYP2A6 (cytochrome P450 family 2 subfamily A member 6)
- F9 (coagulation factor IX)

Score below 0.1, mostly text-mined (2):
ABCB1 TBC1D9
